protein secretion
Homo sapiens, Harmonizome dataset GO Biological Process Annotations 2015

The controlled release of proteins from a cell. (Gene Ontology, GO_0009306)

Link: http://amigo.geneontology.org/amigo/term/GO:0009306
Set type: biological process

Genes (122):
STXBP3, RAB3C, LMF1, AGT, RASEF, KLRF2, PLEK, BLOC1S3, UBE2Q1, BTN3A1, CACNA1C, OLFM2, SNCG, SNX19, ERP29, RAB27A, POU2F2, TREM1, ACVR2B, MS4A2, FKBP1B, PTPRN, RAB40B, CANX, SLC30A8,
RIMS2, TRIM27, TACR2, SMAD2, S100A13, RAB26, HNF1B, BLOC1S6, RAB11FIP2, RAB40AL, RAB10, CAMK2G, RAPGEF4, ARFGAP3, FOXP1, RAB11B, NLRC4, HTT, CYB5R4, PPY, NOX5, RAB8A, GOLPH3, TLR2, HPS1,
RAB3B, VGF, CHI3L1, ILDR2, GATA3, CCR7, RAB1A, NECAB3, NLRP3, MC4R, DMTN, GPAM, RAB40C, NOTCH1, NOD2, CCL19, FAM3B, GPR119, LTBP2, MAFA, FFAR1, LCP2, PDIA4, RAB3A, LYN,
VTCN1, BTN3A2, IL1RN, GAL, TRAF3IP2, CPLX3, NEUROD1, TNFSF13B, CPLX1, NOTCH2, RAB15, PDX1, RBPJ, CD40LG, ARL4D, S100A12, PNP, ABCA1, VIP, CBLN1, RAB37, PCLO, LAX1, AIM2, RAB8B,
ANXA1, RAB3D, RAB40A, RAB12, RNF19B, SCG2, PCSK5, GNPTAB, MYO5A, LEP, LILRB1, SLC18A2, SVBP, F2RL1, LYST, RAB11FIP5, CBLN4, PAFAH1B1, CXCL10, EIF2AK3, RAB27B, STEAP3
